PMC5749531-jci-128-96551-s002.xlsx-Mouse SPOP ERG PTEN WT-Hgene ERG
Homo sapiens, Enrichr library Rummagene transcription factors

Study: PMC5749531
Set type: gene sets mined from supplementary tables of open-access papers
Resource: https://rummagene.com/

Genes (126):
ACADSB, AKAP10, AKTIP, ANKRD29, ANO1, AREG, ARHGEF7, ARID2, ARNT2, ASB3, ATOH8, ATP6V0E2, BMPR1A, BMPR2, BRD2, BRPF1, CDH11, CDO1, CHCHD6, CHD9, CHKA, CNP, COMT, CPLX2, CSTF2T,
DENND2B, DOK4, EPDR1, FAM174C, FAM8A1, FBXO4, FMR1, GATA3, GFUS, GPC4, GPR75-ASB3, GSTM2, GYPC, HOOK3, HOXA11, HTRA2, ISLR2, ITGA1, KCTD14, KIAA1143, LHFPL6, LONRF3, LRBA, LRRC17, LXN,
MCAT, MIER1, MKRN1, MKRN4P, MTO1, MYO5A, NAT1, NAT2, NDRG3, NEDD9, OVCA2, PAPSS2, PARS2, PCCB, PCDH18, PCGF1, PDE9A, PDGFRB, PDK1, PDLIM5, PFKFB4, PHOSPHO1, PLA2G7, PLAGL2, PMP22,
PODXL2, POLDIP3, PPCS, PRKAR1A, QTGAL, RAB2B, RBL2, RBM43, RBMS2, RFX7, RIGI, RNF157, RPS15A, RTL5, RTL8A, RTL8B, RTL8C, SBF2, SCCPDH, SGCE, SH3BGRL, SH3BGRL2, SH3D19, SHKBP1, SLC14A1,
SLC22A5, SRPK1, SULF2, SVBP, SWAP70, SYN3, SYT11, TACC1, TAOK1, TIMP3, TLR3, TMEM167B, TMEM184C, TNKS, TOP2B, TRPM6, TSPYL1, TSPYL4, TSPYL6, UFC1, VEGFC, XYLB, YIPF4, ZC3H8, ZFP90,
ZNF672
